Organism: Homo sapiens
Source: ChEA3 tissue library, endocrine glands
Content: genes co-expressed with the factor in samples of this tissue

Co-expressed genes (300):
TRGV4, RP11-496H1.1, PPP1R2P10, AC009120.3, GLUD1P2, TAS2R12P, RP11-1277A3.2, NUPR2, FAM86C1P, RP11-611O2.3, STPG2, KIAA0040, ALX3, REP15, RPS4XP16, POLDIP2, PTCHD3P1, ZCCHC18, API5, MICE, RP11-27I1.4, AC027682.1, ZNRF2P2, FAM187A, ERLEC1P1,
CR848007.2, AC213203.1, RP11-419C5.2, ADAD2, PCBP2, KCNJ10, AC010547.9, PARG, RP11-903H12.5, CBR3, BMS1P7, XXBAC-BPG181B23.6, CDRT15, RP11-204M4.2, ZBTB45P1, RP11-73B2.6, TTC36, CHSY3, MIPEPP3, IDI2, RP11-392E22.5, LA16C-306E5.2, AC093724.2, CFAP99, TSSK1B,
TMED6, RP11-266K4.1, RPSAP41, VXN, ULK4P1, PFN1P6, RP3-465N24.5, RP11-392E22.9, RPS21P4, C16orf82, AC090958.5, ENPP7P4, OR2C3, RP11-23J9.7, ZNF705EP, SCAMP1, CYP4F25P, FAM90A2P, PRB3, ATF7, RPS3AP34, RNF2P1, KLRA1P, AC023908.1, CFAP47,
RP11-369J21.13, RP11-551L14.8, RP11-141C7.5, DDN, ZNF512, DEFB109D, SLC30A5, RP11-23J9.6, PGBD4P3, RP11-335G20.7, SERTM2, FAM236A, KRTAP5-2, XXBAC-BPG32J3.20, RP11-495P10.10, GREP1, RPL23AP1, PARP4P3, PPP1R2, TEX21P, CTD-2547E10.6, RP11-303G3.6, GFOD3P, ZNF705A, RP11-322E11.6,
ANG, SELENON, AC243790.1, RP11-77K12.5, OR6E1P, BMS1P3, RP5-937E21.8, RP11-382B18.5, SORD2P, TDH, AC007875.2, MAL2, RP1-172N19.1, RNASE4, CDIPTOSP, RP11-403P17.5, ANKRD62P1, DEFB109A, AC018804.6, RP11-104G3.2, PPP1R2B, CXorf51B, RP11-119D9.4, BP-2171C21.2, RP5-905H7.10,
MEI4, C6orf47, AC068279.3, RP11-322N21.2, XX-FW81066F1.2, SLC25A24P1, ADAM7, RNY4P13, RP11-403I13.4, RP11-402G3.3, HCG27, PPP1R2P1, KIZ, MRPL35P3, C14orf180, ENPP7P3, AC096579.13, DEFB109B, EEF2KMT, CAPN3, SYNM, TRBV27, ANKRD18DP, BMS1, TP53TG3,
RP11-794P6.2, RP11-343C2.7, IFT70B, NBPF5P, BMS1P21, RP11-84A14.6, CCDC179, RP11-402G3.5, CATSPERZ, C5orf67, CREB1, NKAPP1, C1QTNF9B, AC098826.5, MBL1P, CALML3, UPP2, RNASE11, UGT2B17, TRPC5OS, RP11-43F13.1, SAA2-SAA4, HSFY2, CTD-2313N18.7, CDR1,
PINK1, RP11-262H14.11, CLDN34, MT1DP, GPN1, FKBP4, GUCY2C, IFITM4P, AC092835.2, RNASE2, TRGV5, BRD3OS, MT1X, RP11-248C1.3, COCH, RP11-249L12.1, MGAM2, RP11-403F21.4, NEURL4, RP11-50E11.2, RP11-55J15.2, JRK, CTD-2285G11.1, TRGV2, RP11-702H23.2,
CH17-472G23.1, MMP12, ENPP7P1, TUBA3C, RP11-96L14.8, H3-4, FXYD6-FXYD2, RP11-141C7.2, ANTXRL, TRGV3, PFN1P8, MCHR2, DEFB131A, KRT89P, GS1-259H13.13, IFNG, NT5C1B, AC131097.4, RP11-250H24.2, GPR55, SMURF2P1, PRSS51, RP11-508N22.9, PFN1P3, PPIEL,
OR10R2, TTC4P1, RP11-206L10.8, ACOT6, CCPG1, ASCL5, PDXDC1, MED28P7, AL450992.6, RP11-123K3.4, ATE1OSP, TUBA3D, OFD1P6Y, ZBTB32, ALG1L2, LILRA3, SPINK7, ST7, ANKRD18B, CH17-478G19.2, TSSK2, PPP1R2P2, C16orf46, MS4A15, NBPF4,
SSPN, RP13-33H18.1, RP11-236F9.2, ABHD16A, RP11-104H15.12, LBX1, PFN1P4, LIAT1, OR10R3P, TEX12, ZNF518A, RP4-777O23.3, CLEC12B, DCAF8L2, TBC1D14, H3P4, STAC3, CDK3, RBBP4P2, RP11-553K23.2, LARP6, MRPS31P4, IFT38, IL21, ADGRG3,
PLGLB2, AC005779.2, FRG2KP, CD99P1, AC007272.3, ACSM5P1, RP11-213G2.1, RP11-506K19.1, AKTIP, ANTXRLP1, FAM90A26, NUP210P3, ZNF550, LDC1P, BMS1P4, DPYS, RP13-210D15.4, BBOF1, ADAM5, GS1-114I9.3, RP11-645C24.4, LY6L, RP11-1223D19.1, SLC37A4, RP11-146B14.1

Transcription factor: ZNF174 (zinc finger protein 174)
